Transcription factor: HMX3 (H6 family homeobox 3)
Species: Homo sapiens
Database: ChEA3 tissue library, circulatory
Content: genes co-expressed with the factor in samples of this tissue

Co-expressed genes (300):
ZNF705CP BHLHA15 DNAJB9 RP5-866L20.2 TIMM9P3 UBE2D3P4 FBLL1 CTD-2134P3.2 MAJIN DERL3 HSPA5 RP11-547L9.1 AC000095.9 RPL32P33 VWA3A S100P CABP5 HMGB1P46 RPS4XP10 SETP15 RP11-54J7.2 GNAT1 RP11-261B23.1 RP11-411B10.8 ALG2
TRAJ35 HNRNPA1P70 RP11-666A1.4 OLFM5P AC021021.1 RP11-271K11.6 OR52M1 NHLH1 SMIM23 PVALB AC108059.1 IGLCOR22-1 AC005838.2 OR2K2 RNASE9 PCDHB8 MIA-RAB4B SRD5A2 RP1-13D10.5 GH1 TRPM1 SP6 CCL25 OR6C6 FOXR2
RP4-592A1.4 GET1P1 AC024361.1 GS1-124K5.7 OR52N2 RP11-241K18.2 SNRPD2P2 BRPF3 TRIM26BP RP11-109G23.1 RP5-1055C14.6 CADM3 RPS20P23 RP1-50A13.1 MTHFD2P6 MEI1 RP13-685P2.8 RP11-15E18.3 CTC-278L1.1 RP11-345E19.2 TLR9 TMIE OSBP RP11-45P15.2 GRM8
OR7E115P OSGIN1 FBXO39 RP4-641G12.3 ERN1 RFPL4A OR10J8P CTD-2045M21.1 ABC13-47488600E17.1 RP11-261B23.2 GJB5 CTC-559E9.12 AC026954.6 ERP44 RP11-670E13.3 RRH CH507-152C13.3 RP11-104H15.12 DASS-161H22.6 FABP12 CPLX3 CDC42EP1 TPT1 GARIN1A AP000593.6
SELENOF RP11-266L9.3 OR52K1 BNIP5 CSH2 GORASP2 TXNDC11 OR10J3 ACR ERVW-2 GAL3ST2 RP11-972P1.8 RIPOR1 GPR142 SERP1 OR5AN1 CMPK2 SERTM1 HSF5 IMPA1P1 RSAD2 MAGT1 KLRG2 MC5R EFCAB8
RP11-1277A3.2 SLC8A2 RP11-477J21.2 IFNA20P DCLRE1CP1 TEKT1 PML FBRS TRIM25 MYD88 IFITM3 SQSTM1 NEUROG1 GJB4 IFIT3 ATE1OSP SRP68 HSF2BP TUBA3C HSD3B2 AC010525.5 RP11-184C23.4 IL22 H2BP6 IFIT2
OR5AC1 SLC10A5 PANX3 SPMAP2L RP5-874C20.7 HM13 STOML3 PIP5K1A RP1-232L24.2 ZNF319 MIS12 RP11-146E23.2 GPR119 MX1 IGLVI-63 OR51H1 SPACA1 BPIFB3 IFNA5 SNAPC1 USP36 MSX2P1 OR5F1 KRT18P21 NDUFA5P3
IFIT5 SMTNL1 RIGI HERC6 OASL KLHL29 LARP7P3 DLX3 PRSS3P4 RPL7P55 WBP2P1 OR4C46 C16orf96 RP11-402G3.6 OR10J7P ZRSR2P1 KRT18P18 IFIT1 IFNL2 TIMM9 LLNLR-304A6.2 CDH15 RP11-307N16.7 CEACAM20 VSX2
RP11-326A19.2 FAM90A15 IFIH1 IFI6 ZNF385A RP11-304C16.3 MTND4P31 DNAJB11 DDIT4L TEX2 N4BP1 ZNFX1 OOSP1 DNM1P34 ATP5F1AP4 SP110 GM2AP1 RP11-229A12.2 SUCLA2P3 ARL14 OR7E96P RP11-349A22.2 SLC5A11 REM2 USP18
HELZ2 RP11-123K3.4 PRMT2IP RP11-15D14.2 GDF15 AP3D1 SRMS SLC22A4 DPPA5P2 OAS2 PHB2P1 MIPEPP3 ABC9-43961700F1.1 OR51A8P SOFU1 OR6J1 OR4N4 NLGN3 SLC22A31 SLC35G2 CTC-459F4.8 SVOPL TDRD7 ATP6V1G2-DDX39B SEC23B
ZFAND3 CTD-2315A10.1 ETV7 FKBP1AP2 DNM1P33 ACKR4 MTND1P2 EPHA8 EPSTI1 ISG15 FAM194C RP11-1319K7.1 RP11-195E2.2 SPMIP4 SHISA5 ISCA1P4 CSAG2 ATXN1L RP11-476C8.2 OR8B9P PRPS1P2 MYH2 CTB-164L20.1 OR56A4 DHX58
OR2W2P RPS23P4 NCR2 RP5-903E17.2 RP11-524C21.1 IFNL4P1 RP11-471N19.1 SERPINE1 RP11-702H23.2 GRINA PPP1R18 YR211F11.2 SESN2 ATP2B3 OR51C1 RTP4 SAP130 PLA2G12B MTND4P22 KDM4D RP11-136I13.2 OR4F28P SLC6A13 SLC25A28 PATL1
